Organism: Homo sapiens
Source: Harmonizome dataset Allen Brain Atlas Adult Human Brain Tissue Gene Expression Profiles
Set type: tissue
Association: gene-tissue associations by differential expression of gene across tissues
Measurement: gene expression by microarray

High expression (59):
PRAP1, KRT5, POM121L8P, RETREG2, BHMT, FAM234B, MEDAG, SEC16B, C5orf34, ASH2L, TMEM186, OTOGL, ATG5, RTN4IP1, RS1, PTH2R, PEX11B, LYRM4, CMAHP, CSRNP1, FN3KRP, DDX1, ATXN7L3B, GOLGB1, BAIAP2L2,
PPP1R14C, NRDC, SMIM24, CHIT1, TM7SF3, TEX29, OAZ1, RAD51D, YARS2, UBR3, CLDN20, SATB2-AS1, PRPH2, DEFA3, AKAP8, UBE2QL1, FAM24A, ETF1, RABEPK, DORIP1, CNTNAP2, TIMM10, DCK, FBXO16, SLC25A26,
COG8, KRT1, UBE2Z, KAT14, OR2M5, EIF1AD, HMG20A, VPS13D, LGMN

Low expression (217):
CISH, CWC15, SPDYA, ZNF428, HDHD5-AS1, LRRC72, C1QBP, ADAM29, IRX5, POLR2J, POM121C, FAM193B, KCTD7, CNKSR1, F2RL1, ADGRF3, SPDYE2, FREY1, BTN2A3P, FSCN2, UPF3A, FBH1, OBP2B, MTG1, CEACAM22P,
NFATC2, ZNF213, DNAJB13, METTL2A, RBM6, EDDM3A, BTNL10P, H1-2, CA12, ACIN1, KCTD14, TP73, RNPS1P1, TPTEP1, ZNF296, TNK1, SIAH1, TTTY10, RTP2, CSF2RB, ACE, CELA1, ACER1, DEFB130A, ARID3A,
LOC100130093, PRM1, ZFP3, GH1, MCM3, FUT8-AS1, H2AB2, SNX20, NRG2, ZNF570, LOC284412, LOC644422, FGFBP1, FTSJ3, CABP4, PIK3R5, SMARCE1, LAT2, TRAF3IP2, NOP14, ESF1, VESTAR, FGFR4, WWOX, IFT20,
PCSK7, ACP7, PICSAR, CABP7, IGFBPL1, CHST12, PIWIL2, WASHC2C, PCDHGB7, MPZL3, C10orf53, FOXN4, SUGT1P1, ARPIN, LOC392264, KLF1, ABL1, C20orf204, OR52N4, RBMY1A3P, VAMP5, CST2, BIRC7, KCTD11, LMNTD2,
CCDC71, INTS1, POU4F1, RPN2, PLA2G2D, BANF1, OR10Q1, KCND1, TBC1D17, FAM186B, DLL4, MIR646HG, DKFZP434A062, YBX1, DCAF4L2, LRP1, MFN1, HDGF, TAF1, IP6K2, ZNF662, GPRIN3, SLC34A2, PLEKHA8P1, TZMP1,
SPANXA2-OT1, FUT7, EHMT1, XKRX, LEMD2, HSPB9, TNNI1, ATP5F1C, AUTS2, ZNF157, MPZ, C8orf74, ZSWIM8, BRD10, PBDC1, CCDC61, NACC2, TMCO2, OR7A10, OR2A14, KRTAP12-4, TLK2, SHH, DUX4L3, KHSRP,
HPD, ZNF841, KRTAP4-3, CCR7, KMT2A, CACNG5, OS9, PCYT1A, PLEKHM1, SH2B2, RIPPLY3, LPO, SUPT20H, EFNA4, PLXNA3, TAP2, TNFRSF13C, LOC100288798, MNX1, NR0B2, ARGLU1, GGT3P, PTPRCAP, PAPOLA, ZNF37A,
IZUMO1R, CDK2, TMEM43, AQP10, MAML3, CGB1, GABRR1, GTF2I, UVSSA, SDC1, LUC7L, S100A14, TRIM74, BTBD17, MAPT-AS1, PRKACG, DHX34, LCN9, SLC16A3, S1PR3, TTC14, UNKL, BPIFB3, KRTAP12-1, FERMT3,
HID1, ADIG, TSEN54, LOC100129917, C16orf90, TCF7L1, ZNF735, PCDHGA7, RPL23AP53, ARSB, IRF2BPL, CIMAP1C, MUC1, PRAM1, KRT6C, PLCD1, SOX15

Gene set: inferior frontal gyrus, orbital part, left
